Organism: Homo sapiens
Source: Probes & Drugs

Targets (14):
- PTGS2 (prostaglandin-endoperoxide synthase 2): biochemical pActivity 4.95
- TRPV3 (transient receptor potential cation channel subfamily V member 3): inhibitor; biochemical pActivity 4.85
- REP: biochemical pActivity 5.34
- PRKCQ (protein kinase C theta): biochemical pActivity 4.66
- KDM1A (lysine demethylase 1A): cellular pActivity 5.44
- PRKCA (protein kinase C alpha): biochemical pActivity 4.66
- PRKCD (protein kinase C delta): biochemical pActivity 4.66
- PRKCZ (protein kinase C zeta): biochemical pActivity 4.66
- PRKCG (protein kinase C gamma): biochemical pActivity 4.66
- PRKCE (protein kinase C epsilon): biochemical pActivity 4.66
- PRKCH (protein kinase C eta): biochemical pActivity 4.66
- L3MBTL1 (L3MBTL histone methyl-lysine binding protein 1): biochemical pActivity 4.8
- PRKCB (protein kinase C beta): biochemical pActivity 4.66
- BACE1 (beta-secretase 1): biochemical pActivity 8.2

Compound: Acteoside
